Organism: Macaca mulatta
Source: Gene Ontology annotations
Aspect: biological process
Evidence codes: IEA electronic annotation

Genes annotated directly (2):
- ADAM7 (ADAM metallopeptidase domain 7): involved in, IEA
- PTPN6 (protein tyrosine phosphatase non-receptor type 6): involved in, IEA

GO term: epididymis development
The process whose specific outcome is the progression of an epididymis over time, from its formation to the mature structure.
Identifier: GO:1905867
Synonyms: epididymus development
Parent terms: is a tube development; is a animal gross anatomical part developmental process
